Organism: Homo sapiens
Source: DSigDB
Evidence: PubChem bioassay activity

Targets (4):
- HSPB1 (heat shock protein family B (small) member 1): Ratio Potency (uM) 29.847 uM
- CYP19A1 (cytochrome P450 family 19 subfamily A member 1): Potency 29.8493 uM
- TDP1 (tyrosyl-DNA phosphodiesterase 1): Potency 4.7318 uM; Potency 5.9569 uM
- AR (androgen receptor): Potency 26.8325 uM

Compound: Dronedarone
